4-Cumylphenol CTD 00004651
Homo sapiens, Enrichr library DSigDB

Set type: genes related to a drug: targets, kinase assay hits, perturbation signatures and literature links
Resource: http://tanlab.ucdenver.edu/DSigDB/DSigDBv1.0/

Genes (12):
ABCB1, AR, CYP19A1, CYP3A4, ESR1, ESRRG, NFE2L2, NR1I2, NR1I3, NR3C1, PPARD, UGT1A1
